Organism: Homo sapiens
Source: Harmonizome dataset Reactome Pathways 2024
Set type: pathway
Association: protein-pathway associations from curated pathways
Measurement: association by literature curation

Genes (133):
PSMC5, ITPR2, WNT4, ITPR3, PSMA7, TNRC6A, PSMA1, AGO1, PSMB5, RAC2, AP2A2, VANGL2, CTNNB1, FZD8, WNT1, PSMB6, AGO2, DVL3, AGO3, PSMA4, FZD1, LEF1, TNRC6C, PSMB4, FZD5,
ITPR1, PSMB7, AP2M1, PRICKLE1, WNT11, UBA52, SCRIB, PLCB2, GNG5, PSMB1, AXIN2, PSMB2, AP2A1, GNB2, MOV10, GNGT1, PSMD2, TNRC6B, CLTB, TCF7L1, PARD6A, ROR1, AP2S1, GNG12, PRKG2,
GNG8, GNB4, CAMK2A, RHOA, RYK, PPP3CA, TCF7, PPP3CB, PSMC1, AP2B1, PSMD1, FZD2, PSMC3, UBB, NLK, RAC1, FZD4, FZD3, GNG3, PSMC6, GNGT2, GNB5, FZD7, ROR2, GNG11,
GNG13, PFN1, UBC, PSMA6, RPS27A, PDE6A, NFATC1, PSMD12, SMURF2, PSMB3, WNT5B, PSMD8, PSMD13, PSMA3, PSMC4, PSMA5, PSMD6, ARRB2, GNAO1, PRKG1, DVL2, PSMD11, CALM1, FZD6, AGO4,
PSMA2, DVL1, GNG2, PLCB1, PSMD7, GNB1, WNT5A, MYC, PRKCG, PSMD3, GNG4, MAP3K7, CLTC, PRKCA, PSMD14, RAC3, TCF7L2, PDE6B, ADRM1, GNAT2, PPP3R1, PLCB3, DAAM1, KRAS, PDE6G,
GNB3, GNG7, SMURF1, GNG10, SEM1, PSMC2, CLTA, PRKCB

Gene set: Beta-catenin independent WNT signaling
Link: https://reactome.org/PathwayBrowser/#/R-HSA-3858494
